GO term: GABA-gated chloride ion channel activity
Species: Xenopus laevis
Database: Gene Ontology annotations
Description: Enables the transmembrane transfer of a chloride ion by a channel that opens when GABA has been bound by the channel complex or one of its constituent parts.
Identifier: GO:0022851
Parent terms: is a chloride channel activity; is a transmitter-gated monoatomic ion channel activity; is a ligand-gated monoatomic anion channel activity
Aspect: molecular function
Evidence codes: IEA electronic annotation

Genes annotated directly (1):
- XB5799637.L (provisional ortholog of gamma-aminobutyric acid type A receptor subunit pi L homeolog): enables, IEA
